FOXP4 (forkhead box P4)
Homo sapiens, ChEA3 tissue library, liver

Content: genes co-expressed with the factor in samples of this tissue

Co-expressed genes (300):
CAMSAP3, PTPN23, NECTIN2, BCAM, AP3D1, SCAP, PRKCSH, PGAP6, BAG6, SREBF2, RP5-1187M17.10, CC2D1A, ABCC10, KIF1C, TCF7L1, BRPF3, NR2F6, DAGLA, ATXN2L, DVL3, ACAP3, TMEM94, SLC26A11, GAK, MVB12B,
FGFR4, MOGS, LEMD2, RRBP1, GGA3, LMF2, CLSTN3, RPAP1, ERF, CPSF1, CNOT3, FASN, BICRA, EPHB4, SUPT5H, TESK1, DUSP9, U2AF2, KHSRP, PIAS4, CARM1, ARID3A, PIK3R2, HDAC10, GPS1,
CRTC1, LZTR1, CARD10, LMTK3, UBQLN4, SCAF1, TOP3B, PI4KAP2, SBF1, PPIL2, ZNF579, PPP1R37, CIC, EFNA2, ALPK3, GPC3, VAT1, UBA1, MOV10, PTOV1, PAK4, PPP1R12C, PCNX3, AP5Z1, CSNK1D,
PHRF1, SCRIB, MEN1, MAN2B1, SIX5, ZNF865, NECAB3, SMG5, ATXN7L3, TM9SF4, CADM4, ADM2, PKDCC, RAB11FIP3, CPSF4, SCAMP4, ATP13A1, BTBD2, PI4KA, MARK4, FBRSL1, PPP6R1, CALR, BCORL1, EPN1,
SLC29A2, WIZ, TMEM201, FGFR3, ENTPD6, PACS2, MAP2K2, EBF4, KDM5C, POLRMT, CCDC97, SLC39A7, PACSIN2, TMEM214, MEX3D, FBXL6, ZNF335, GBF1, NINL, CCDC120, GSK3A, ARHGEF18, ZNF219, PLXNB1, MAGED4B,
TAF4, STRN4, PRMT2IP, MBD1, ZNF768, CUL7, RBM10, FMOD, PLBD2, SCYL1, CTB-50L17.10, CAPN15, PLXNA3, GGA1, DHX34, RNF208, CABLES2, IGSF3, MBD3, DOT1L, ZMYM3, LASP1, CACTIN, AKAP17A, DGCR2,
SLC22A23, SAMD4B, NFRKB, BRSK2, ZNF777, SLC12A9, HIC2, GGTLC5P, CASK, TNPO2, LSS, USP11, CHERP, PLOD3, EXOC7, MAP3K11, NEU1, SKIC2, CEP170B, SOAT2, RAB15, MAZ, PVR, CD276, AFP,
TMEM259, CLDN6, UCKL1, ADCY6, SF3A2, KRABD3, KLB, BCL9, MED16, MED24, ZNF512B, AXIN1, NUCB1, TFE3, WDR6, DIPK1B, RCC2P6, FAM222A, CXXC1, MIER2, NPLOC4, TYRO3, ZNF444, SLC29A4, AGPAT1,
CLPTM1, SMARCA4, IGF2, MEGF8, MAGED1, PBX2, IHH, RGL3, ZNF628, ZNF787, CLN3, LAMB2, ALG12, RAB11FIP4, TJAP1, TACC2, THOC5, TRIM71, FBXL12, CASKIN1, CC2D1B, DVL2, COL27A1, TIGD5, SPHK2,
FZD5, CDK16, TBC1D10B, VIL1, BIN1, PATZ1, SNX8, DAZAP1, SRRT, FGFRL1, IGF2BP1, TMEM63B, RANBP3, PLEKHH1, VARS1, CTNND2, VAV2, MAP2K7, MID1IP1, SURF4, CDC42EP1, SMPD4, TTYH3, GNA11, SF3B2,
ITPKA, PRRC2A, APBB1, TAOK2, P4HB, ABCD1, RPRM, IRF2BP1, SETD1A, MUS81, ZNF282, REXO1, HS6ST2, SLC38A10, SEPTIN9, ATP2A2, EPS8L2, PCBP4, DNM2, NISCH, SOX13, EDA, EDC4, FBRS, FAAP100,
INTS1, AP2A2, AHCY, ESRP1, DGAT1, LSM14B, SPSB2, HNRNPA1P27, MAST2, STK35, DUSP13B, GLP1R, SPINT1, LGI4, CHKB-CPT1B, TOM1, CTBP1, ASXL1, E4F1, PCYT2, TRIM28, SPINDOC, CSNK1G2, GGT3P, PLCXD1
